Organism: Homo sapiens
Source: Harmonizome dataset HMDB Metabolites of Enzymes
Set type: metabolite
Association: protein-metabolite associations by manual literature curation
Measurement: association by literature curation

Genes (34):
- APOA5 (apolipoprotein A5)
- APOB (apolipoprotein B)
- APOA4 (apolipoprotein A4)
- DGAT2 (diacylglycerol O-acyltransferase 2)
- LIPE (lipase E, hormone sensitive type)
- CEL (carboxyl ester lipase)
- PNLIPRP1 (pancreatic lipase related protein 1)
- MOGAT1 (monoacylglycerol O-acyltransferase 1)
- MOGAT2 (monoacylglycerol O-acyltransferase 2)
- CPT2 (carnitine palmitoyltransferase 2)
- CES1 (carboxylesterase 1)
- PNPLA3 (patatin like domain 3, 1-acylglycerol-3-phosphate O-acyltransferase)
- PNPLA4 (patatin like domain 4, phospholipase and triacylglycerol lipase)
- PNLIPRP2 (pancreatic lipase related protein 2 (gene/pseudogene))
- PNLIP (pancreatic lipase)
- APOE (apolipoprotein E)
- LIPF (lipase F, gastric type)
- MGLL (monoglyceride lipase)
- APOA1 (apolipoprotein A1)
- CD36 (CD36 molecule (CD36 blood group))
- MOGAT3 (monoacylglycerol O-acyltransferase 3)
- P4HB (prolyl 4-hydroxylase subunit beta)
- CETP (cholesteryl ester transfer protein)
- PLB1 (phospholipase B1)
- CPT1A (carnitine palmitoyltransferase 1A)
- MTTP (microsomal triglyceride transfer protein)
- LIPC (lipase C, hepatic type)
- CPT1B (carnitine palmitoyltransferase 1B)
- DGAT1 (diacylglycerol O-acyltransferase 1)
- SLC27A1 (solute carrier family 27 member 1)
- LPL (lipoprotein lipase)
- APOC3 (apolipoprotein C3)
- LIPG (lipase G, endothelial type)
- LIPA (lipase A, lysosomal acid type)

Gene set: TG(14:0/20:4(8Z,11Z,14Z,17Z)/18:4(6Z,9Z,12Z,15Z))
Link: http://www.hmdb.ca/metabolites/HMDB42835
